# HIF-1 signaling pathway

Organism: Rattus norvegicus
Source: miEAA, KEGG mature

microRNAs (35):
rno-miR-206-3p, rno-miR-34a-5p, rno-miR-29b-3p, rno-let-7a-5p, rno-miR-107-3p, rno-miR-320-3p, rno-miR-203a-3p, rno-let-7d-5p, rno-miR-16-5p, rno-miR-199a-5p, rno-let-7e-5p, rno-miR-181c-5p, rno-miR-1-3p, rno-miR-98-5p, rno-miR-433-3p, rno-miR-30c-1-3p, rno-miR-21-5p, rno-miR-221-3p, rno-miR-124-3p, rno-miR-15b-5p, rno-miR-29b-1-5p, rno-miR-494-3p, rno-miR-222-3p, rno-miR-30c-5p, rno-miR-9a-5p,
rno-miR-27a-3p, rno-miR-378a-3p, rno-miR-146a-5p, rno-miR-290, rno-miR-145-5p, rno-miR-384-5p, rno-miR-375-3p, rno-miR-29a-3p, rno-miR-150-5p, rno-miR-17-5p
